Organism: Homo sapiens
Source: Harmonizome dataset DISEASES Text-mining Gene-Disease Association Evidence Scores
Set type: disease
Association: gene-disease associations from automated text-mining of biomedical literature
Measurement: association by text-mining

Genes (21):
- SPATA7 (spermatogenesis associated 7)
- CEP290 (centrosomal protein 290)
- LCA5 (lebercilin LCA5)
- RHO (rhodopsin)
- RDH12 (retinol dehydrogenase 12)
- GUCY2D (guanylate cyclase 2D, retinal)
- AIPL1 (AIP like 1 HSP90 co-chaperone)
- LRBA (LPS responsive beige-like anchor protein)
- RPGRIP1 (RPGR interacting protein 1)
- CRX (cone-rod homeobox)
- MERTK (MER proto-oncogene, tyrosine kinase)
- CRB1 (crumbs cell polarity complex component 1)
- CKM (creatine kinase, M-type)
- CASP2 (caspase 2)
- BCKDHA (branched chain keto acid dehydrogenase E1 subunit alpha)
- RPE65 (retinoid isomerohydrolase RPE65)
- C1QTNF5 (C1q and TNF related 5)
- PRPH2 (peripherin 2)
- ELOVL4 (ELOVL fatty acid elongase 4)
- EFEMP1 (EGF-like fibulin extracellular matrix protein 1)
- BEST1 (bestrophin 1)

Gene set: hereditary retinal dystrophy
